GO term: oxidative RNA demethylase activity
Species: Danio rerio
Database: Gene Ontology annotations
Description: Catalysis of the removal of a methyl group from one or more nucleosides within a RNA molecule involving the oxidation (i.e. electron loss) of one or more atoms.
Identifier: GO:0035515
Synonyms: 2-oxoglutarate-dependent RNA demethylase
Parent terms: is a 2-oxoglutarate-dependent dioxygenase activity; is a demethylase activity; is a catalytic activity, acting on RNA
Child terms with annotated genes: mRNA N1-methyladenosine dioxygenase activity (1); mRNA N6-methyladenosine dioxygenase activity (2)
Aspect: molecular function
Evidence codes: IDA direct assay; IEA electronic annotation

Genes annotated directly (3):
- alkbh3 (alkB homolog 3, alpha-ketoglutarate dependent dioxygenase): enables, IEA
- alkbh5 (alkB homolog 5, RNA demethylase): enables, IDA PMID:24561204; IEA
- fto (FTO alpha-ketoglutarate dependent dioxygenase): enables, IEA
